GO term: azurophil granule membrane
Species: Sus scrofa
Database: Gene Ontology annotations
Description: The lipid bilayer surrounding an azurophil granule, a primary lysosomal granule found in neutrophil granulocytes that contains a wide range of hydrolytic enzymes and is released into the extracellular fluid.
Identifier: GO:0035577
Synonyms: primary granule membrane
Parent terms: is a lysosomal membrane; is a secretory granule membrane; part of azurophil granule
Aspect: cellular component
Evidence codes: IEA electronic annotation

Genes annotated directly (3):
- VAMP7 (vesicle associated membrane protein 7): located in, IEA
- AZU1 (azurocidin 1): located in, IEA
- VAMP8 (vesicle associated membrane protein 8): located in, IEA
